KLRF2 (Homo sapiens): relations recorded in curated interaction databases

KLRF2 interacts with CLEC2A (IntAct/DIP) [PMID 20194751].